DIPHEMANIL METHYLSULFATE
Homo sapiens, DSigDB

Evidence: PubChem bioassay activity

Targets (3):
- CHRM5 (cholinergic receptor muscarinic 5)
- CHRM1 (cholinergic receptor muscarinic 1)
- CHRM4 (cholinergic receptor muscarinic 4)
